Organism: Macaca mulatta
Source: Gene Ontology annotations
Aspect: biological process
Evidence codes: IBA biological aspect of ancestor; IEA electronic annotation

Genes annotated directly (3):
- CLDN1 (claudin 1): involved in, IBA; IEA
- CLDN3 (claudin 3): involved in, IEA
- F6Z8S4: involved in, IBA; IEA

GO term: calcium-independent cell-cell adhesion
The attachment of one cell to another cell via adhesion molecules that do not require the presence of calcium for the interaction.
Identifier: GO:0016338
Parent terms: is a cell-cell adhesion
